GO term: omega-amidase activity
Species: Gallus gallus
Database: Gene Ontology annotations
Description: Catalysis of the reaction: a monoamide of a dicarboxylic acid + H2O = a dicarboxylate + NH4+. Substrates include 2-oxosuccinamate and 2-oxoglutaramate, which get converted to oxaloacetate and 2-oxoglutarate, respectively.
Identifier: GO:0050152
Synonyms: w-amidase activity
Parent terms: is a hydrolase activity, acting on carbon-nitrogen (but not peptide) bonds, in linear amides
Aspect: molecular function
Evidence codes: IEA electronic annotation

Genes annotated directly (1):
- NIT2 (nitrilase family member 2): enables, IEA
